Mouse 259 L6 Car3
Mus musculus, Enrichr library Allen Brain Atlas 10x scRNA 2021

Set type: marker genes of a cell type
Resource: https://portal.brain-map.org/

Up-regulated or higher (21):
- 1500009L16Rik (RIKEN cDNA 1500009L16 gene)
- Arrb1 (arrestin, beta 1)
- Bace1 (beta-site APP cleaving enzyme 1)
- Bok (BCL2-related ovarian killer)
- Cpne9 (copine family member IX)
- Cux1 (cut-like homeobox 1)
- Dipk2a (divergent protein kinase domain 2A)
- Gnb4 (guanine nucleotide binding protein (G protein), beta 4)
- Ivns1abp (influenza virus NS1A binding protein)
- Kcnv1 (potassium channel, subfamily V, member 1)
- Kctd1 (potassium channel tetramerisation domain containing 1)
- Mapk3 (mitogen-activated protein kinase 3)
- Ntng2 (netrin G2)
- Oprk1 (opioid receptor, kappa 1)
- Pdrg1 (p53 and DNA damage regulated 1)
- Rgs20 (regulator of G-protein signaling 20)
- Rogdi (rogdi homolog)
- Sfmbt2 (Scm-like with four mbt domains 2)
- Sh3gl3 (SH3-domain GRB2-like 3)
- Stk32c (serine/threonine kinase 32C)
- Tspan17 (tetraspanin 17)

Down-regulated or lower (18):
- Cplx1 (complexin 1)
- Dab1 (disabled 1)
- Dpp6 (dipeptidylpeptidase 6)
- Efr3b (EFR3 homolog B)
- Enah (ENAH actin regulator)
- Gpr158 (G protein-coupled receptor 158)
- Hecw2 (HECT, C2 and WW domain containing E3 ubiquitin protein ligase 2)
- Nav2 (neuron navigator 2)
- Nfix (nuclear factor I/X)
- Nol4 (nucleolar protein 4)
- Ntm (neurotrimin)
- Pde10a (phosphodiesterase 10A)
- Rims2 (regulating synaptic membrane exocytosis 2)
- Ryr2 (ryanodine receptor 2, cardiac)
- Sik3 (SIK family kinase 3)
- Slc35f1 (solute carrier family 35, member F1)
- Sorbs1 (sorbin and SH3 domain containing 1)
- Timp2 (tissue inhibitor of metalloproteinase 2)
